TAS1553
Homo sapiens, Probes & Drugs

Targets (4):
- CHRM1 (cholinergic receptor muscarinic 1): biochemical pActivity 6.98
- CHRM2 (cholinergic receptor muscarinic 2): biochemical pActivity 6.98
- RRM1 (ribonucleotide reductase catalytic subunit M1): biochemical pActivity 6.85
- RRM2B (ribonucleotide reductase regulatory TP53 inducible subunit M2B): biochemical pActivity 6.85
